Organism: Rattus norvegicus
Source: miEAA, MNDR mature

microRNAs (2):
rno-miR-140-5p, rno-miR-181a-5p

microRNA set: Stroke lacunar
